Organism: Saccharomyces cerevisiae
Source: YeastEnrichr library GO Biological Process 2018
Set type: genes annotated to a Gene Ontology biological process

Genes (43):
- POP1 (ribonuclease P/MRP protein subunit POP1)
- IKI1 (Elongator subunit IKI1)
- TRM2 (tRNA (uracil(54)-C(5))-methyltransferase)
- TAD1 (tRNA-specific adenosine deaminase)
- SWM2 (Swm2p)
- KAE1 (tRNA N6-adenosine threonylcarbamoyltransferase)
- SMM1 (tRNA-dihydrouridine(20) synthase (NAD(+)))
- PAP2 (non-canonical poly(A) polymerase PAP2)
- TAN1 (putative tRNA acetyltransferase)
- DUS3 (tRNA dihydrouridine synthase DUS3)
- TRL1 (tRNA ligase)
- POP6 (ribonuclease P/MRP protein subunit POP6)
- NAB3 (Nab3p)
- TPT1 (tRNA 2'-phosphotransferase)
- AIR2 (TRAMP complex RNA-binding subunit)
- POP7 (ribonuclease P/MRP protein subunit POP7)
- SEN1 (DNA/RNA helicase SEN1)
- RPM2 (ribonuclease P)
- MOD5 (tRNA dimethylallyltransferase)
- TRZ1 (tRNase Z)
- POA1 (ADP-ribose 1''-phosphate phosphatase)
- POP5 (RNA-binding protein POP5)
- PTC1 (type 2C protein phosphatase PTC1)
- NRD1 (Nrd1 complex RNA-binding subunit)
- LHP1 (tRNA maturation protein LHP1)
- ALA1 (alanine--tRNA ligase)
- PTA1 (RNA-processing protein PTA1)
- POP4 (RNase P/RNase MRP complex subunit)
- DUS4 (tRNA dihydrouridine synthase)
- RPP1 (RNA-binding RNA processing protein RPP1)
- RPR2 (ribonuclease P protein subunit RPR2)
- TAD2 (tRNA(adenine34) deaminase)
- POP3 (Pop3p)
- CLP1 (cleavage polyadenylation factor subunit CLP1)
- PDL32 (putative ADP-ribose 1''-phosphate phosphatase)
- TGS1 (RNA methyltransferase)
- PUS4 (pseudouridine synthase PUS4)
- SNM1 (Snm1p)
- CEG1 (mRNA guanylyltransferase)
- DUS1 (tRNA dihydrouridine synthase)
- THG1 (tRNA guanylyltransferase)
- TAD3 (Tad3p)
- POP8 (ribonuclease P)

Gene list: tRNA processing (GO:0008033)
